Organism: Xenopus laevis
Source: Alliance of Genome Resources disease annotations
Evidence codes: IEA electronic annotation

Associated genes (6):
- plag1.S (PLAG1 zinc finger S homeolog): implicated via orthology, IEA based on PLAG1 (Hsa)
- plag1.L (PLAG1 zinc finger L homeolog): implicated via orthology, IEA based on PLAG1 (Hsa)
- igf2.S (insulin like growth factor 2 S homeolog): implicated via orthology, IEA based on IGF2 (Hsa)
- igf2.L (insulin like growth factor 2 L homeolog): implicated via orthology, IEA based on IGF2 (Hsa)
- hmga2.L (high mobility group AT-hook 2 L homeolog): implicated via orthology, IEA based on HMGA2 (Hsa)
- hmga2.S (high mobility group AT-hook 2 S homeolog): implicated via orthology, IEA based on HMGA2 (Hsa)

Disease: Silver-Russell syndrome
A physical disorder that is characterized by severe intrauterine growth retardation, poor postnatal growth, craniofacial features such as a triangular shaped face and a broad forehead, body asymmetry, and a variety of minor malformations.
Identifier: DOID:14681
Synonyms: RSS; Silver Russell dwarfism; SRS
Parent terms: is a chromosomal disease; is a physical disorder; is a syndrome; is a Multiple Abnormalities; is a Dwarfism; is a Craniofacial Abnormalities
